Organism: Homo sapiens
Source: Harmonizome dataset COSMIC Cell Line Gene CNV Profiles
Set type: cell line
Association: gene-cell line associations by copy number variation of gene across cell lines
Measurement: copy number variation by microarray

Low copy number (10):
- GADL1 (GAD like acidic amino acid decarboxylase 1)
- POLI (DNA polymerase iota)
- RBMS3 (RNA binding motif single stranded interacting protein 3)
- SNORA37 (small nucleolar RNA, H/ACA box 37)
- MBD2 (methyl-CpG binding domain protein 2)
- TGFBR2 (transforming growth factor beta receptor 2)
- CFHR1 (complement factor H related 1)
- CFHR3 (complement factor H related 3)
- PSG4 (pregnancy specific beta-1-glycoprotein 4)
- LOC284344 (uncharacterized LOC284344)

Gene list: COLO-680N
disease: carcinoma, squamous cell (Cell Line Ontology, CLO_0002573)
